Organism: Homo sapiens
Source: Probes & Drugs

Targets (5):
- KCNH2 (potassium voltage-gated channel subfamily H member 2): biochemical pActivity 4.55
- NR1I2 (nuclear receptor subfamily 1 group I member 2): biochemical pActivity 4.52
- OPRD1 (opioid receptor delta 1): antagonist, partial agonist; biochemical pActivity 8.1; cellular pActivity 7.84
- OPRK1 (opioid receptor kappa 1): antagonist, partial agonist; biochemical pActivity 9.5; cellular pActivity 8.99; drug target
- OPRM1 (opioid receptor mu 1): antagonist; biochemical pActivity 9.5; cellular pActivity 9.04; drug target

Compound: nalmefene
